# negative regulation of exocytosis (GO:0045920)

Organism: Mus musculus
Source: miEAA, GO Annotations indirect mature

microRNAs (10):
mmu-miR-181a-5p, mmu-miR-7a-2-3p, mmu-miR-340-5p, mmu-miR-126a-5p, mmu-miR-7a-1-3p, mmu-miR-7b-5p, mmu-let-7b-5p, mmu-miR-21a-3p, mmu-miR-223-3p, mmu-miR-425-5p
